Organism: Saccharomyces cerevisiae S288C
Source: Saccharomyces Genome Database phenotype annotations

Genes whose perturbation gives this phenotype (3):
- URE2 (glutathione peroxidase): null, classical genetics, Increased accumulation at 15 h time point PMID:34152451
- SPE1 (ornithine decarboxylase SPE1): null, classical genetics, nitrogen starvation, increased levels of citric acid in the nitrogen starved null mutant, suggesting disrupted energy met PMID:39117797
- DHH1 (DExD/H-box ATP-dependent RNA helicase DHH1): null, classical genetics, 5 times higher than wildtype PMID:19183481

Phenotype: chemical compound accumulation: increased (citric acid)
Parent terms: is a chemical compound accumulation: increased
